Fatty Acid Metabolism
Mus musculus, PathWhiz, Enrichment Map gene sets

Identifier: PW000023
Note: members projected from human orthologs

Genes (14):
Acaa2, Acadl, Acadm, Acads, Acadsb, Acadvl, Acat1, Acsl1, Cpt1a, Cpt2, Echs1, Gcdh, Hadha, Hadhb
